# GOBP_RIBONUCLEOSIDE_CATABOLIC_PROCESS

Organism: Mus musculus
Source: MSigDB 2026.2.Mm, GO biological process

ribonucleoside catabolic process

Members (11):
- Ada (adenosine deaminase)
- Adal
- Enpp4 (ectonucleotide pyrophosphatase/phosphodiesterase 4)
- Pnp (purine-nucleoside phosphorylase)
- Pnp2 (purine-nucleoside phosphorylase 2)
- Uox (urate oxidase)
- Upp1 (uridine phosphorylase 1)
- Upp2 (uridine phosphorylase 2)
- Urad (ureidoimidazoline (2-oxo-4-hydroxy-4-carboxy-5) decarboxylase)
- Urah (urate (5-hydroxyiso-) hydrolase)
- Xdh (xanthine dehydrogenase)

Exact source: GO:0042454
